Organism: Rattus norvegicus
Source: Gene Ontology annotations
Aspect: biological process
Evidence codes: IMP mutant phenotype

Genes annotated directly (1):
- Adora1 (adenosine A1 receptor): involved in, IMP PMID:19524026

GO term: negative regulation of neurotrophin production
Any process that stops, prevents, or reduces the frequency, rate, or extent of production of a neurotrophin.
Identifier: GO:0032900
Synonyms: down regulation of neurotrophin production; down-regulation of neurotrophin production; downregulation of neurotrophin production
Parent terms: is a regulation of neurotrophin production; is a negative regulation of multicellular organismal process
Regulates: negatively regulates neurotrophin production
